microRNA set: positive regulation of deacetylase activity (GO:0090045)
Species: Mus musculus
Database: miEAA, GO Annotations indirect mature

microRNAs (7):
mmu-miR-143-3p, mmu-miR-1955-3p, mmu-miR-203-3p, mmu-miR-335-3p, mmu-miR-3572-3p, mmu-miR-690, mmu-miR-7b-5p
